Organism: Homo sapiens
Source: CellMarker 2.0
Tissue: Pancreas
Condition: Pancreatic Cancer

Marker genes (6):
- EGFR (epidermal growth factor receptor): review (PMID 32005635)
- EPCAM (epithelial cell adhesion molecule): review (PMID 32005635)
- GPC1 (glypican 1): review (PMID 32005635)
- KARS1 (lysyl-tRNA synthetase 1): reported as KARS; experiment (PMID 33639403)
- MUC1 (mucin 1, cell surface associated): review (PMID 32005635)
- WNT2 (Wnt family member 2): review (PMID 32005635)

Cell type: Cancer cell, Pancreas, Pancreatic Cancer
Cell Ontology: CL:0001064
Papers: From tumor microenvironment communicants to biomarker discovery: Selectively packaged extracellular vesicular cargoes in pancreatic cancer. Cytokine & growth factor reviews 2020 (PMID 32005635) | Profiling of conditionally reprogrammed cell lines for in vitro chemotherapy response prediction of pancreatic cancer. EBioMedicine 2021 (PMID 33639403)
